Phenotype: Aplasia of the uterus
Species: Homo sapiens
Database: Human Phenotype Ontology gene annotations
Description: A congenital defect characterized by absence of the uterus. Aplasia refers to the failure of an organ to develop during embryonic growth and development due to the absence of primordial tissue.
Identifier: HP:0000151
Synonyms: Absent uterus; uterus absent
Parent terms: is a Aplasia/hypoplasia of the uterus

Genes with this phenotype in their diseases (23):
- AR (androgen receptor): Partial androgen insensitivity syndrome (ORPHA:90797, very frequent); Complete androgen insensitivity syndrome (ORPHA:99429, very frequent)
- ARID1B (AT-rich interaction domain 1B): Coffin-Siris syndrome 1 (OMIM:135900)
- CPLX1 (complexin 1): Wolf-Hirschhorn syndrome (ORPHA:280, occasional); Wolf-Hirschhorn syndrome (OMIM:194190, occasional)
- CTBP1 (C-terminal binding protein 1): Wolf-Hirschhorn syndrome (ORPHA:280, occasional); Wolf-Hirschhorn syndrome (OMIM:194190, occasional)
- CYP11A1 (cytochrome P450 family 11 subfamily A member 1): 46,XY difference of sex development-adrenal insufficiency due to CYP11A1 deficiency (ORPHA:168558, very frequent); Inherited isolated adrenal insufficiency due to partial CYP11A1 deficiency (ORPHA:289548, very frequent)
- CYP17A1 (cytochrome P450 family 17 subfamily A member 1): Congenital adrenal hyperplasia due to 17-alpha-hydroxylase deficiency (ORPHA:90793, occasional)
- DHX37 (DEAH-box helicase 37): 46,XY sex reversal 11 (OMIM:273250)
- FANCL (FA complementation group L): Fanconi anemia complementation group L (OMIM:614083, 1/2)
- FGFRL1 (fibroblast growth factor receptor like 1): Wolf-Hirschhorn syndrome (OMIM:194190, occasional)
- GATA3 (GATA binding protein 3): Hypoparathyroidism-sensorineural deafness-renal disease syndrome (ORPHA:2237, very rare); hypoparathyroidism-deafness-renal disease syndrome (OMIM:146255, 1/1)
- LETM1 (leucine zipper and EF-hand containing transmembrane protein 1): Wolf-Hirschhorn syndrome (ORPHA:280, occasional); Wolf-Hirschhorn syndrome (OMIM:194190, occasional)
- MYRF (myelin regulatory factor): cardiac-urogenital syndrome (OMIM:618280)
- NELFA (negative elongation factor complex member A): Wolf-Hirschhorn syndrome (ORPHA:280, occasional)
- NSD2 (nuclear receptor binding SET domain protein 2): Wolf-Hirschhorn syndrome (ORPHA:280, occasional); Wolf-Hirschhorn syndrome (OMIM:194190, occasional)
- PIGG (phosphatidylinositol glycan anchor biosynthesis class G (EMM blood group)): Wolf-Hirschhorn syndrome (ORPHA:280, occasional)
- PPP2R1A (protein phosphatase 2 scaffold subunit Aalpha): Houge-Janssens syndrome type 2 (ORPHA:457284, occasional)
- RBM8A (RNA binding motif protein 8A): Thrombocytopenia-absent radius syndrome (ORPHA:3320, occasional); thrombocytopenia-absent radius syndrome (OMIM:274000, occasional)
- TOE1 (target of EGR1, exonuclease): Pontocerebellar hypoplasia type 7 (ORPHA:284339, occasional)
- TP63 (tumor protein p63): Limb-mammary syndrome (ORPHA:69085, very rare)
- TXNDC15 (thioredoxin domain containing 15): meckel syndrome 14 (OMIM:619879, 2/4)
- WHCR (Wolf-Hirschhorn syndrome): Wolf-Hirschhorn syndrome (OMIM:194190, occasional)
- WNT4 (Wnt family member 4): mullerian aplasia and hyperandrogenism (OMIM:158330, 1/1)
- WNT7A (Wnt family member 7A): Phocomelia, Schinzel type (ORPHA:2879, frequent); phocomelia, Schinzel type (OMIM:276820, occasional)
